# KLF12 (KLF transcription factor 12)

Organism: Homo sapiens
Source: ChEA3 tissue library, brain
Content: genes co-expressed with the factor in samples of this tissue

Co-expressed genes (300):
SAA3P, RP11-69I13.1, ZNF221, WIZP1, RP11-113K21.1, IPO9, CNR1, CHKB, CEP170, CHD9, ZBTB48, TMCC1, AC005517.3, TTC3, TCF4, RUFY3, PGAP1, ROBO2, TOP2B, MTMR9, PTPRM, DDX6, SPAG9, WDR48, TAOK1,
RFX3, ZDHHC21, MLLT10, ZNF528, SOS2, MED13, MAP2, RIMKLB, SMG1, MIB1, PTPN4, TIGD1, TCF12, RP3-403A15.5, ZMYM2, REV3L, RP1-223D17.1, GNG2, HMGCS1, WDFY3, ZNF532, FAM171B, MAGI1, MATR3, SETBP1,
ROBO1, KLRB1, RAB3IP, SUB1, ITGB8, RLIM, EIF4G2, AFF4, CCDC88A, JMJD1C, SACS, SOX4, DPY19L2, SOX9, ZNF704, NPAS3, MTSS1, CTNND1, SCN3A, BRAF, PUS7L, FRYL, OR2AE1, RDH16, PDE4D,
KIDINS220, NSD3, KLHL24, DOCK7, NF1, RC3H2, LIFR, TANC2, AP002962.1, RNF38, SOX11, SPIRE1, OGA, TET2, LNPEP, ARHGAP5, MACF1, AKR1B15, BEST3, PTPRZ1, VPS13A, BIRC6, BTAF1, KAT6B, C9orf72,
ARHGAP12, DEFB122, TREML2, ZNF638, SEPTIN7, ZNF451, CLASP2, APC, MAP3K1, MIR9-1HG, CACNA2D1, PCDHA4, ZNF644, BMPR2, NREP, RB1CC1, ORC4, PHIP, PJA2, FNBP1L, LDHAL6CP, FUT9, PPIP5K2, WDR17, SLC4A8,
ZNF717, RNF180, CSRNP3, ZNF292, KANSL1, TCAF2, RP11-632C17__A.1, ASB4, HTN1, ASTN2, CPEB4, ADGRL3, CAPS2, PFN2, DDX17, KMT2E, ERVW-1, SOX6, ARHGEF6, TMEM182, RP11-749H20.3, RP3-521E19.3, ZBTB41, CRB1, ERI1,
RP11-454L9.2, MAPK8, MAP3K2, HMGB3P4, GPATCH2L, ZBTB44, TPM3P4, PANK3, KIF21B, SMCHD1, USP33, NBEA, KMT2C, ZNF780A, PTAR1, TRIB2, MCM6, HECTD1, CCSAP, RAPGEF2, DDX3X, HERC1, FRK, ABCC9, MOB1B,
ANK2, DCHS2, HDAC9, SEPTIN11, BAZ2B, FAM135A, DPYSL3, ZBTB37, APOL4, ATM, KDM5B, DMXL1, VPS13C, CLN5, ARHGAP21, SYT6, ADGRD1, BNIP3L, IGSF3, FAT3, PIK3CA, SNTG1, PDE8A, DNAJC10, FAM241A,
TMEM260, NAV3, SNRPGP10, USP15, AC008072.1, PIKFYVE, GPAM, VPS13B, ATP2B4, ANGPTL1, EXOC4, PCMTD1, ZSCAN30, RP11-153M7.3, ATF2, RP1-76C18.1, FBXO11, ALMS1, DYNC1H1, ZDBF2, JMY, RAB30, SUCLG2P4, ZNF117, CPLANE1,
DIP2C-AS1, HAPSTR1, CPD, NR2C2, TNIK, ZC3H11D, RPAP2, PPP1R15A, KATNAL1, CYSLTR2, SF3B1, CDK6, HIPK3, XPR1, AKT3, FSIP2, GTF2IP4, RASA1, ZDHHC17, KITLG, BLOC1S6, ALPK1, ACSM2A, GAD1, ANKRD17,
TIA1, FER, BRWD1, CREB5, B3GALT2, SEMA6D, GFPT1, MYO16, RP11-673C5.1, GSK3B, PAG1, STARD4, KPNA5, CYSLTR1, DPY19L2P2, GRIA4, ARID1B, FEM1C, NCKAP1, FEM1B, TNKS, CTD-2554C21.2, RABGAP1L, HTN3, GADL1,
USP34, JAKMIP2, CASK, PCNX1, SCARB2, RALGAPA1, POTEC, PTPRS, KCNH7, SALL3, ZNF827, CAMSAP2, ZNF586, KIF1B, ARHGEF12, POLR2B, PLCG2, LHX9, TMEM178B, KIAA1549, RANBP2, ETV1, ZNF736, XPO1, MORC4
